Set: EARLY AGE-RELATED MACULAR DEGENERATION
Species: Homo sapiens
Database: Enrichr library GWAS Catalog 2025
Set type: genes mapped to variants associated with a trait
Resource: https://www.ebi.ac.uk/gwas

Genes (9):
ARMS2, C2, C3, CD46, CETP, CFH, HTRA1, TNFRSF10A, VEGFA
